Organism: Mus musculus
Source: Enrichr library MGI Mammalian Phenotype Level 4 2024
Set type: genes associated with a phenotype
Resource: http://www.informatics.jax.org/

Genes (10):
Adamts7 Agtr1a Cd33 Fbxw7 Hmgn5 Kit Mir451a Slc4a1 Spi1 Tfr2

Set: Abnormal Erythrocyte Cell Number MP:0001586
